Organism: Mus musculus
Source: miEAA, NPInter precursor

microRNAs (2):
mmu-mir-494, mmu-mir-29a

microRNA set: Dnajb11
